Gene set: COLO-824
Species: Homo sapiens
Database: Harmonizome dataset Sanger Dependency Map Cancer Cell Line Proteomics
Description: cell line derived from Breast Carcinoma Metastasis (Cell Model Passports, SIDM00954)
Link: https://cellmodelpassports.sanger.ac.uk/passports/SIDM00954
Set type: cell line
Association: gene-cell line associations by differential expression of genes across cell lines
Measurement: protein expression by mass spectrometry

Higher abundance (98):
THOC7, RCOR1, SRPK2, ACADM, GLMN, CTBP2, GOT1, HECTD1, NT5C3B, LRRC40, MAZ, GLUL, TAGLN2, RBM8A, CD2AP, HAX1, NEMF, RBM47, PAPSS1, SH3GLB1, SH3PXD2B, GPATCH8, RAPH1, TSTD1, POP7,
WDR6, DHTKD1, CTDP1, WDR75, VMA21, TSNAX, KPNA1, NFIB, CAPS, NOTCH3, C1orf52, POLR3F, MFGE8, GLTP, RAB35, LOC105369582, PRPF3, SAP130, TRAF2, CALML5, DNAH8, LYPLA1, PSIP1, VWA5A, ANKRD10,
ZNF800, ARMC1, RNF114, DDX52, CACNA1F, GATAD2B, NHSL1, RBBP5, PRRC2A, PPP1R10, NOB1, RBM22, AMPH, CHMP4C, CDON, ATG16L1, NCAPD3, MEPCE, UNC45A, FAM184A, UHRF2, DDAH1, C1orf198, ARHGEF2, CUTA,
CALB2, ARPC1A, DARS2, HBS1L, MBD2, SRSF11, FLAD1, SMARCA2, DNPH1, SIM2, SIN3A, MCRIP2, CNP, YEATS2, TRIM33, PRCC, RGS10, ZHX2, TPM3, SMNDC1, CWC15, ABRACL, HMG20B

Lower abundance (97):
ACTR8, AKAP9, ARHGDIB, ARL15, ARL6IP1, ATPAF1, BIRC5, BLOC1S3, BOD1L1, BRD3, COQ3, COX20, CTSC, CWC22, DDX41, DDX60, DPH2, ECHDC1, ECT2, EEF1E1, EMC1, ERLEC1, ERO1B, ETFDH, FDFT1,
FILIP1, FKBP8, FNTB, FRA1D, GBE1, GIT2, GLG1, GOSR2, GPALPP1, GRB10, GYS2, HAUS8, IKBKG, ISG20L2, ITGAV, KRT81, LARP4, LSG1, MAPK13, MCEE, MED21, METTL1, MFF, MIX23, MPHOSPH10,
MRPS21, MT-ATP8, MTMR1, MYO5A, NDUFAF4, NDUFB3, NIPBL, NOP14, NT5C3A, OCIAD1, OSBPL9, PANK4, PARVA, PDLIM4, PDS5B, POLA2, PPHLN1, PRKACB, PTPMT1, PTPN2, RAB21, RAB5C, RAB8A, SDF2, SDF4,
SEC62, SEH1L, SENP3, SIPA1, SLC25A1, SLC25A6, SLC35B2, SNX2, SSR1, STAG2, STX5, TMEM41B, TRADD, TRBV7-6, TRIM4, TTN, UPP1, UTP15, VEZF1, VPS53, ZGPAT, ZWILCH
